protein localization to Golgi membrane
Rattus norvegicus, Gene Ontology annotations

A process in which a protein is transported to, or maintained in, a location within a Golgi membrane.

Identifier: GO:1903292
Synonyms: protein localisation in Golgi membrane; protein localisation to Golgi membrane; protein localization in Golgi membrane
Parent terms: is a protein localization to Golgi apparatus; is a protein localization to membrane
Aspect: biological process
Evidence codes: IBA biological aspect of ancestor; IEA electronic annotation; ISO sequence orthology; ISS sequence or structural similarity

Genes annotated directly (6):
- Arf1 (ARF GTPase 1): involved in, ISO
- Arl5a (ARF like GTPase 5A): involved in, IBA; IEA; ISO
- Arl5b (ARF like GTPase 5B): involved in, IBA; IEA; ISO
- Arl5c (ARF like GTPase 5C): involved in, IBA
- Rab6a (RAB6A, member RAS oncogene family): involved in, ISS; IBA; ISO
- Rab6b (RAB6B, member RAS oncogene family): involved in, IBA; ISO
